8-oxo-7,8-dihydroguanosine triphosphate pyrophosphatase activity
Gallus gallus, Gene Ontology annotations

Catalysis of the reaction: 8-oxo-7,8-dihydroguanosine triphosphate (8-oxo-GTP) + H2O = 8-oxo-7,8-dihydroguanosine diphosphate (8-oxo-GDP) + phosphate. 8-oxo-7,8-dihydroguanosine triphosphate (8-oxo-GTP) is the oxidised form of the free guanine nucleotide and can act as a potent mutagenic substrate for transcription.

Identifier: GO:0008413
Synonyms: 7,8-dihydro-8-oxoguanine-triphosphatase activity; 8-oxo-7,8-dihydroguanine triphosphatase activity; 8-oxo-7,8-dihydroguanosine triphosphatase activity; 8-oxo-GTPase activity
Parent terms: is a nucleoside triphosphate diphosphatase activity
Aspect: molecular function
Evidence codes: IBA biological aspect of ancestor; IEA electronic annotation

Genes annotated directly (2):
- NUDT1 (nudix hydrolase 1): enables, IEA; IBA
- NUDT15 (nudix hydrolase 15): enables, IBA; IEA
